Organism: Rattus norvegicus
Source: Alliance of Genome Resources disease annotations
Evidence codes: IEA electronic annotation

Associated genes (5):
- Arid1a (AT-rich interaction domain 1A): implicated via orthology, IEA based on ARID1A (Hsa)
- Gata6 (GATA binding protein 6): implicated via orthology, IEA based on GATA6 (Hsa)
- Kmt2c (lysine methyltransferase 2C): implicated via orthology, IEA based on KMT2C (Hsa)
- Kras (KRAS proto-oncogene, GTPase): implicated via orthology, IEA based on KRAS (Hsa)
- Prex2 (phosphatidylinositol-3,4,5-trisphosphate-dependent Rac exchange factor 2): implicated via orthology, IEA based on PREX2 (Hsa)

Disease: Klatskin's tumor
An intrahepatic cholangiocarcinoma arising near or at the confluence of the right and left hepatic ducts.
Identifier: DOID:4927
Synonyms: hilar cholangiocarcinoma; hilar cholangiocarcinomas; hilar cholangiocellular carcinoma; Klatskin's tumour; Klatskins tumor; Klatskin tumor
Parent terms: is a intrahepatic cholangiocarcinoma
